# GO0032060 bleb assembly

Organism: Homo sapiens
Source: miEAA, miRWalk GO mature

microRNAs (9):
- hsa-miR-9-5p
- hsa-miR-200c-3p
- hsa-mir-186
- hsa-miR-146a-5p
- hsa-miR-584-5p
- hsa-miR-150-5p
- hsa-miR-193b-3p
- hsa-miR-148b-3p
- hsa-miR-186-5p
